# ceramide biosynthetic process

Organism: Schizosaccharomyces pombe
Source: Gene Ontology annotations
Aspect: biological process
Evidence codes: EXP inferred from experiment; IBA biological aspect of ancestor; IEA electronic annotation

The chemical reactions and pathways resulting in the formation of ceramides, any N-acylated sphingoid.

Genes annotated directly (3):
- lac1 (sphingosine N-acyltransferase Lac1): involved in, EXP PMID:35008733; IEA; IBA
- css1 (inositol phosphosphingolipid phospholipase C Css1): involved in, EXP PMID:11514435; IBA
- lag1 (sphingosine N-acyltransferase Lag1): involved in, EXP PMID:35008733; IEA; IBA

Genes annotated directly: involved in, IBA (4):
dsd1 lcb1 lcb2 scs7

Identifier: GO:0046513
Synonyms: ceramide anabolism; ceramide biosynthesis; ceramide formation; ceramide synthesis
Parent terms: is a ceramide metabolic process; is a sphingolipid biosynthetic process
